positive regulation of neurotransmitter secretion
Homo sapiens, Harmonizome dataset GO Biological Process Annotations 2023

Any process that activates or increases the frequency, rate or extent of the regulated release of a neurotransmitter. (Gene Ontology, GO_0001956)

Link: http://amigo.geneontology.org/amigo/term/GO_0001956
Set type: biological process
Association: gene-biological process associations from curated gene annotations
Measurement: association by literature curation

Genes (7):
BAIAP3, DTNBP1, GPER1, NLGN1, SLC18A3, SLC4A8, STX1B
